Organism: Homo sapiens
Source: Enrichr library Rare Diseases AutoRIF Gene Lists
Set type: genes associated with a disease
Resource: https://amp.pharm.mssm.edu/geneshot/

Genes (26):
- SOX2 (SRY-box transcription factor 2)
- OLAH (oleoyl-ACP hydrolase)
- FOXE1 (forkhead box E1)
- ENAM (enamelin)
- AMBN (ameloblastin)
- WT1 (WT1 transcription factor)
- ATR (ATR checkpoint kinase)
- EGF (epidermal growth factor)
- SOX3 (SRY-box transcription factor 3)
- EZH2 (enhancer of zeste 2 polycomb repressive complex 2 subunit)
- AREG (amphiregulin)
- FBN1 (fibrillin 1)
- RFC2 (replication factor C subunit 2)
- PAX6 (paired box 6)
- BMP2 (bone morphogenetic protein 2)
- KAT6B (lysine acetyltransferase 6B)
- RPA1 (replication protein A1)
- TBCE (tubulin folding cofactor E)
- MCPH1 (microcephalin 1)
- BCR (BCR activator of RhoGEF and GTPase)
- BTC (betacellulin)
- MAL (mal, T cell differentiation protein (MAL blood group))
- EREG (epiregulin)
- FAM111A (FAM111 trypsin like peptidase A)
- BMP2K (BMP2 inducible kinase)
- AMTN (amelotin)

Gene list: Dwarfism mental retardation and eye abnormality
